Transcription factor: Stat2 (signal transducer and activator of transcription 2) (part 2 of 3)
Species: Mus musculus
Database: TFLink, small- and large-scale evidence

Targets, continued:
Gnl2, Gnl3, Gnl3l, Gnpat, Gnpda1, Gnpda2, Gnpnat1, Gnptab, Gnptg, Gns, Golga1, Golga2, Golga3, Golga4, Golga5, Golga7, Golgb1, Golm1, Golm2, Golph3, Golt1b, Gon7, Gopc, Gorab, Gorasp1,
Gorasp2, Gosr1, Gosr2, Got1, Got2, Gpaa1, Gpalpp1, Gpam, Gpank1, Gpatch1, Gpatch11, Gpatch2, Gpatch2l, Gpatch3, Gpatch4, Gpatch8, Gpbp1, Gpbp1l1, Gpc2, Gpcpd1, Gpd1l, Gpd2, Gphn, Gphr, Gpi1,
Gpkow, Gpn1, Gpn2, Gpn3, Gpr107, Gpr108, Gpr132, Gpr137, Gpr137c, Gpr146, Gpr155, Gpr171, Gpr174, Gpr18, Gpr183, Gpr19, Gpr3, Gpr65, Gpr68, Gpr84, Gpr85, Gprasp3, Gprc5a, Gps1, Gps2,
Gpsm3, Gpt2, Gpx1, Gpx4, Gramd1a, Gramd1b, Gramd2b, Gramd4, Grap, Grb10, Grb2, Grcc10, Grhpr, Grina, Gripap1, Grk3, Grk4, Grk6, Grn, Grpel1, Grpel2, Grsf1, Grwd1, Gsap, Gsdmd,
Gse1, Gsk3a, Gsk3b, Gskip, Gspt1, Gsr, Gstcd, Gstm4, Gsto2, Gstp1, Gstp3, Gstt2, Gstt3, Gtf2a1, Gtf2a2, Gtf2b, Gtf2e1, Gtf2e2, Gtf2f1, Gtf2f2, Gtf2h1, Gtf2h2, Gtf2h3, Gtf2h4, Gtf2h5,
Gtf2i, Gtf2ird2, Gtf3a, Gtf3c1, Gtf3c2, Gtf3c3, Gtf3c4, Gtf3c5, Gtf3c6, Gtpbp1, Gtpbp10, Gtpbp2, Gtpbp3, Gtpbp4, Gtpbp6, Gtpbp8, Gtse1, Gucd1, Guf1, Guk1, Gusb, Gvin1, Gxylt1, Gyg1, Gypc,
Gys1, Gzf1, H13, H1f0, H1f2, H1f3, H1f4, H1f5, H1f8, H2-D1, H2-DMb2, H2-K1, H2-M3, H2-Ob, H2-Q4, H2-Q6, H2-Q7, H2-T10, H2-T22, H2-T23, H2-T24, H2ac10, H2ac11, H2ac12, H2ac13,
H2ac15, H2ac18, H2ac20, H2ac22, H2ac23, H2ac25, H2ac4, H2ac6, H2ac7, H2ac8, H2aj, H2ax, H2az1, H2az2, H2bc12, H2bc14, H2bc18, H2bc21, H2bc22, H2bc3, H2bc4, H2bc7, H2bc9, H3-3a, H3c1,
H3c2, H4c1, H6pd, Hacd2, Hacd3, Hace1, Hacl2, Hadha, Hadhb, Hagh, Hap1, Harbi1, Hars1, Hars2, Haspin, Hat1, Haus1, Haus2, Haus3, Haus4, Haus5, Haus6, Haus8, Hax1, Hbegf,
Hbp1, Hbs1l, Hccs, Hcfc1, Hcfc1r1, Hcls1, Hcst, Hdac1, Hdac10, Hdac4, Hdac5, Hdac6, Hdac9, Hdc, Hddc2, Hddc3, Hdgf, Hdgfl2, Hdgfl3, Hdhd2, Hdlbp, Heatr1, Heatr5b, Heatr6, Heca,
Hectd2, Hectd3, Hectd4, Heg1, Helb, Hells, Helq, Helz, Helz2, Hemk1, Hemk2, Hepacam2, Herc1, Herc2, Herc3, Herc4, Herc6, Herpud1, Herpud2, Hes1, Hes6, Hexa, Hexb, Hexd, Hexim1,
Hexim2, Hfe, Hgh1, Hgs, Hgsnat, Hibadh, Hibch, Hic1, Hif1a, Hif1an, Higd2a, Hikeshi, Hilpda, Hinfp, Hint1, Hint3, Hip1r, Hipk1, Hipk3, Hira, Hirip3, Hist1h2ap, Hivep1, Hivep2, Hivep3,
Hjurp, Hk1, Hk2, Hk3, Hlcs, Hltf, Hmbox1, Hmbs, Hmg20a, Hmg20b, Hmga1, Hmgb1, Hmgb2, Hmgb3, Hmgcr, Hmgcs1, Hmgn2, Hmgn3, Hmgn5, Hmgxb3, Hmgxb4, Hmmr, Hmox2, Hnrnpa0, Hnrnpa1,
Hnrnpa2b1, Hnrnpa3, Hnrnpab, Hnrnpc, Hnrnpd, Hnrnpdl, Hnrnpf, Hnrnph1, Hnrnph2, Hnrnph3, Hnrnpk, Hnrnpl, Hnrnpll, Hnrnpm, Hnrnpr, Hnrnpu, Hnrnpul1, Hnrnpul2, Homer1, Homer3, Hook2, Hook3, Hoxa4, Hp1bp3, Hpca,
Hpcal1, Hpf1, Hpgds, Hprt1, Hps1, Hps4, Hps5, Hps6, Hras, Hrh1, Hrob, Hs2st1, Hs3st3b1, Hs6st1, Hsbp1, Hsd17b11, Hsd17b12, Hsd17b4, Hsd17b7, Hsdl2, Hsf1, Hsf2, Hsf2bp, Hsh2d, Hsp90aa1,
Hsp90ab1, Hspa1a, Hspa1b, Hspa1l, Hspa4, Hspa4l, Hspa5, Hspa8, Hspa9, Hspb6, Hspb7, Hspb9, Hspbap1, Hspbp1, Hspd1, Hspe1, Hsph1, Htatip2, Htatsf1, Htra1, Htra2, Hus1, Huwe1, Hyal2, Hyal3,
Hycc1, Hycc2, Hyls1, Hyou1, Hypk, Iah1, Iars1, Iars2, Iba57, Ibtk, Ica1, Icam1, Icam2, Ice1, Ice2, Icmt, Icos, Id1, Id2, Id3, Idh1, Idh2, Idh3a, Idh3b, Idh3g,
Idi1, Idnk, Idua, Ier2, Ier3, Ier3ip1, Ier5, Ier5l, Iffo2, Ifi203, Ifi204, Ifi205, Ifi206, Ifi207, Ifi208, Ifi209, Ifi211, Ifi213, Ifi214, Ifi27, Ifi27l2a, Ifi35, Ifi44, Ifi47, Ifih1,
Ifit1, Ifit1bl1, Ifit1bl2, Ifit2, Ifit3, Ifit3b, Ifitm2, Ifitm3, Ifitm6, Ifna14, Ifnar1, Ifnb1, Ifngr1, Ifngr2, Ifrd1, Ifrd2, Ift140, Ift172, Ift20, Ift22, Ift25, Ift27, Ift38, Ift46, Ift52,
Ift56, Ift70b, Ift80, Ift81, Ift88, Igbp1, Igf2r, Igfbp4, Ighmbp2, Igkc, Igsf6, Igsf8, Igtp, Iigp1, Iigp1c, Ik, Ikbip, Ikbkb, Ikbke, Ikbkg, Ikzf2, Ikzf5, Il10ra, Il10rb, Il12a,
Il12rb1, Il12rb2, Il15ra, Il16, Il17ra, Il18rap, Il1b, Il1r2, Il1rap, Il1rn, Il21r, Il23a, Il23r, Il27, Il27ra, Il2ra, Il2rb, Il2rg, Il33, Il3ra, Il4i1, Il4ra, Il6, Il7, Il7r,
Ilf2, Ilf3, Ilk, Ilkap, Ilrun, Immp1l, Immp2l, Immt, Imp4, Impact, Impdh1, Impdh2, Inafm2, Incenp, Inf2, Ing1, Ing2, Ing3, Ing4, Ing5, Inhca, Inip, Inka1, Inka2, Ino80,
Ino80b, Ino80c, Ino80d, Ino80e, Inpp1, Inpp4a, Inpp4b, Inpp5a, Inpp5b, Inpp5d, Inpp5e, Inpp5f, Inpp5k, Insig1, Insig2, Insr, Ints1, Ints10, Ints11, Ints12, Ints13, Ints14, Ints2, Ints3, Ints4,
Ints5, Ints6, Ints6l, Ints7, Ints8, Ints9, Intu, Invs, Ip6k2, Ipcef1, Ipmk, Ipo11, Ipo13, Ipo4, Ipo5, Ipo7, Ipo8, Ipo9, Ippk, Iqcc, Iqce, Iqcg, Iqch, Iqck, Iqgap2,
Iqgap3, Iqsec1, Irag2, Irak1, Irak1bp1, Irak2, Ireb2, Irf1, Irf2, Irf2bp1, Irf2bp2, Irf2bpl, Irf4, Irf5, Irf6, Irf7, Irf8, Irf9, Irgm1, Irgm2, Irgq, Irs2, Isca1, Isca2, Iscu,
Isg15, Isg20, Isg20l2, Isoc1, Isoc2b, Ist1, Isy1, Isyna1, Itch, Itfg1, Itfg2, Itga2b, Itga4, Itga6, Itgav, Itgb1, Itgb1bp1, Itgb1bp2, Itgb2, Itgb2l, Itgb3, Itgb3bp, Itgb5, Itk, Itm2a,
Itm2b, Itpa, Itpka, Itpkb, Itpkc, Itpr1, Itpr2, Itpr3, Itprid2, Itprip, Itpripl1, Itpripl2, Itsn1, Itsn2, Ivd, Ivns1abp, Izumo4, Jade1, Jade2, Jagn1, Jak1, Jak2, Jak3, Jaml, Jarid2,
Jdp2, Jkamp, Jmjd1c, Jmjd4, Jmjd6, Jmjd7, Jmjd8, Josd1, Josd2, Jpt1, Jpt2, Jrkl, Jtb, Jun, Junb, Kansl1, Kansl2, Kansl3, Kantr, Kars1, Kat14, Kat2a, Kat2b, Kat5, Kat6a,
Kat6b, Kat7, Kat8, Katna1, Katnal1, Katnb1, Katnbl1, Katnip, Kazald1, Kbtbd2, Kbtbd3, Kbtbd4, Kbtbd6, Kbtbd7, Kbtbd8, Kcna3, Kcnab1, Kcnab2, Kcnab3, Kcnj8, Kcnk10, Kcnk13, Kcnk5, Kcnn4, Kcnq3,
Kctd1, Kctd10, Kctd12, Kctd18, Kctd2, Kctd20, Kctd3, Kctd5, Kctd6, Kdelr2, Kdelr3, Kdm1a, Kdm1b, Kdm2b, Kdm3a, Kdm3b, Kdm4a, Kdm4b, Kdm4c, Kdm4d, Kdm5a, Kdm5b, Kdm5c, Kdm7a, Kdr,
Kdsr, Keap1, Khdc4, Khdrbs1, Khk, Khnyn, Khsrp, Kiaa0100, Kiaa0895, Kidins220, Kif11, Kif13b, Kif14, Kif15, Kif16b, Kif18a, Kif18b, Kif1b, Kif20a, Kif21b, Kif22, Kif23, Kif2a, Kif2c, Kif3b,
Kif4, Kif5b, Kif5c, Kif7, Kif9, Kifap3, Kifbp, Kifc1, Kifc5b, Kin, Kiss1r, Kiz, Klc1, Klf10, Klf11, Klf13, Klf2, Klf3, Klf4, Klf7, Klf9, Klhdc1, Klhdc10, Klhdc2, Klhdc3,
Klhdc4, Klhdc8b, Klhl11, Klhl12, Klhl15, Klhl17, Klhl18, Klhl2, Klhl20, Klhl21, Klhl22, Klhl26, Klhl28, Klhl30, Klhl35, Klhl36, Klhl6, Klhl7, Klhl9, Klk1b11, Klra2, Klrb1c, Klrk1, Kmo, Kmt2a,
Kmt2b, Kmt2d, Kmt2e, Kmt5a, Kmt5b, Kmt5c, Knl1, Knop1, Knstrn, Kntc1, Kpna1, Kpna2, Kpna3, Kpna4, Kpnb1, Kptn, Kras, Krcc1, Kri1, Krit1, Krr1, Krtap28-13, Krtcap2, Ksr1, Kti12,
Ktn1, Kxd1, Kyat1, Kyat3, L3hypdh, L3mbtl2, L3mbtl3, Lacc1, Lactb2, Lag3, Lage3, Lair1, Lamc2, Lamp1, Lamtor1, Lamtor2, Lamtor3, Lamtor4, Lamtor5, Lancl1, Lap3, Laptm4a, Laptm5, Large1, Large2,
Larp1, Larp1b, Larp4, Larp4b, Larp7, Lars1, Lars2, Las1l, Lasp1, Lat, Lats1, Lax1, Lbh, Lbhd1, Lbr, Lca5l, Lck, Lclat1, Lcmt1, Lcmt2, Lcor, Lcorl, Lcp2, Lctl, Ldah,
Ldb1, Ldha, Ldhb, Ldlr, Lef1, Lekr1, Lemd2, Lemd3, Leng8, Leo1, Leprot, Leprotl1, Letm1, Letm2, Letmd1, Lfng, Lgals3bp, Lgals7, Lgals8, Lgals9, Lgr4, Lhpp, Lhx2, Lhx9, Lias,
Lif, Lig1, Lig4, Lilrb4a, Lilrb4b, Lima1, Limd2, Limk1, Limk2, Lims1, Lin54, Lin7c, Lin9, Lins1, Lipe, Lipg, Lipt1, Litaf, Llgl1, Llph, Lman1, Lman2, Lman2l, Lmbr1, Lmbr1l,
Lmbrd1, Lmbrd2, Lmf1, Lmf2, Lmln, Lmna, Lmnb1, Lmnb2, Lmo2, Lmo4, Lnpep, Lnpk, Lnx2, Lonp1, Lonp2, Lpar5, Lpcat1, Lpcat3, Lpcat4, Lpgat1, Lpin1, Lpin2, Lpl, Lpp, Lpxn,
Lratd2, Lrba, Lrch1, Lrch3, Lrch4, Lrguk, Lrif1, Lrig2, Lrmda, Lrp10, Lrp11, Lrp12, Lrp6, Lrpap1, Lrpprc, Lrr1, Lrrc1, Lrrc14, Lrrc24, Lrrc27, Lrrc28, Lrrc41, Lrrc42, Lrrc45, Lrrc47,
Lrrc49, Lrrc51, Lrrc56, Lrrc57, Lrrc58, Lrrc59, Lrrc61, Lrrc63, Lrrc75a, Lrrc8a, Lrrc8b, Lrrc8c, Lrrc8d, Lrrcc1, Lrrfip1, Lrrfip2, Lrriq3, Lrsam1, Lrwd1, Lsg1, Lsm1, Lsm10, Lsm11, Lsm12, Lsm14a,
Lsm14b, Lsm2, Lsm3, Lsm4, Lsm5, Lsm6, Lsm7, Lsm8, Lsp1, Lsr, Lss, Ltbp1, Ltbp2, Ltbp4, Ltbr, Ltn1, LTO1, Ltv1, Luc7l, Luc7l2, Luc7l3, Luzp1, Lxn, Ly6a, Ly6e,
Ly75, Ly86, Ly9, Ly96, Lyar, Lyn, Lypla1, Lyrm1, Lyrm2, Lyrm4, Lyrm7, Lyrm9, Lyset, Lysmd1, Lysmd3, Lysmd4, Lyst, Lzic, Lztfl1, Lztr1, M6pr, Macir, Maco1, Macrod2, Macroh2a1,
Mad1l1, Mad2l1, Mad2l1bp, Madd, Maea, Maf, Maf1, Maff, Mafg, Mafk, Mageb3, Magi3, Magoh, Magohb, Maip1, Mak16, Malsu1, Malt1, Mamdc2, Mamdc4, Maml1, Maml2, Maml3, Man1a, Man1a2,
Man1b1, Man2b1, Man2b2, Man2c1, Manbal, Manea, Manf, Map10, Map1lc3b, Map1s, Map2, Map2k1, Map2k2, Map2k3, Map2k4, Map2k5, Map2k6, Map2k7, Map3k1, Map3k10, Map3k11, Map3k12, Map3k14, Map3k2, Map3k3,
Map3k4, Map3k5, Map3k7, Map3k8, Map4, Map4k1, Map4k2, Map4k4, Map7d1, Map9, Mapda, Mapk1, Mapk11, Mapk14, Mapk1ip1, Mapk1ip1l, Mapk3, Mapk4, Mapk6, Mapk8, Mapk8ip3, Mapk9, Mapkap1, Mapkapk2, Mapkapk3,
Mapkapk5, Mapkbp1, Mapre1, Mapt, Marchf1, Marchf11, Marchf3, Marchf4, Marchf5, Marchf6, Marchf7, Marchf8, Marcksl1, Marf1, Mark2, Mark3, Mars1, Mars2, Marveld1, Maskbp3, Mast2, Mast4, Mastl, Mat2a, Mat2b,
Matcap1, Matr3, Mau2, Mavs, Max, Mbd2, Mbd3, Mbd5, Mbd6, Mbip, Mblac2, Mbnl1, Mbnl2, Mboat1, Mboat7, Mbp, Mbtd1, Mbtps1, Mbtps2, Mcat, Mccc1, Mcee, Mcfd2, Mcl1, Mcm10,
Mcm2, Mcm3, Mcm3ap, Mcm4, Mcm6, Mcm7, Mcm8, Mcmbp, Mcoln1, Mcph1, Mcrip1, Mcrip2, Mcrs1, Mctp1, Mcts1, Mcu, Mcur1, Mdc1, Mdh1, Mdh1b, Mdh2, Mdm2, Mdm4, Mdn1, Me2,
Mea1, Meaf6, Mecr, Med1, Med10, Med11, Med12, Med12l, Med13, Med13l, Med14, Med15, Med16, Med17, Med18, Med20, Med21, Med22, Med24, Med25, Med26, Med27, Med28, Med29, Med30,
Med31, Med4, Med6, Med7, Med8, Med9, Mef2a, Mef2c, Mef2d, Megf8, Megf9, Meig1, Meis1, Meis2, Meis3, Memo1, Men1, Mepce, Mertk, Mesd, Metap1, Metap2, Mettl1, Mettl13, Mettl14,
Mettl15, Mettl16, Mettl17, Mettl18, Mettl2, Mettl21a, Mettl21c, Mettl22, Mettl23, Mettl25, Mettl25b, Mettl26, Mettl28, Mettl3, Mettl4, Mettl5, Mettl6, Mettl8, Mex3a, Mex3c, Mfap1a, Mfap1b, Mfap3, Mff, Mfhas1,
Mfn1, Mfn2, Mfng, Mfsd1, Mfsd11, Mfsd12, Mfsd2a, Mfsd6, Mfsd8, Mgarp, Mgat1, Mgat2, Mgat4a, Mgat4b, Mgat4e, Mgme1, Mgrn1, Mgst1, Mia2, Mia3, Mib1, Mical1, Micos10, Micos13, Micu1,
Micu2, Mid1, Mid1ip1, Mideas, Midn, Mief1, Mief2, Mien1, Mier1, Mier2, Mif4gd, Miga1, Miip, Milr1, Mims1, Mindy1, Mindy2, Mindy3, Mindy4, Mink1, Minpp1, Mipol1, Mis12, Mis18a, Mis18bp1,
Mitd1, Mix23, Mki67, Mkks, Mkln1, Mknk1, Mknk2, Mkrn1, Mkrn2, Mkrn3, Mks1, Mlec, Mlf2, Mlh1, Mlkl, Mllt1, Mllt10, Mllt11, Mllt3, Mlst8, Mlx, Mlxip, Mlycd, Mmaa, Mmab,
Mmachc, Mmadhc, Mmd, Mmgt1, Mmgt2, Mmp13, Mmp28, Mms19, Mms22l, Mmut, Mnat1, Mnd1, Mndal, Mnmip1, Mns1, Mnt, Moap1, Mob1a, Mob1b, Mob2, Mob3a, Mob3c, Mob4, Mocos, Mocs1,
Mocs2, Mocs3, Mogat1, Mok, Mon1a, Mon1b, Mon2, Morc2a, Morc3, Morf4l1, Morf4l2, Morn1, Morn2, Mosmo, Mospd2, Mospd3, Mov10, Mpc1, Mpc2, Mpdu1, Mpeg1, Mphosph10, Mphosph6, Mphosph8, Mphosph9,
Mplkip, Mpnd, Mpp1, Mpp7, Mppe1, Mprip, Mpst, Mpv17, Mpz, Mpzl1, Mr1, Mre11a, Mrfap1, Mrgbp, Mrgpre, Mrm1, Mrm2, Mrm3, Mrnip, Mroh1, Mroh8, Mrpl1, Mrpl11, Mrpl12, Mrpl13,
Mrpl14, Mrpl15, Mrpl16, Mrpl17, Mrpl18, Mrpl19, Mrpl2, Mrpl20, Mrpl21, Mrpl24, Mrpl28, Mrpl3, Mrpl30, Mrpl32, Mrpl33, Mrpl34, Mrpl36, Mrpl37, Mrpl39, Mrpl40, Mrpl41, Mrpl42, Mrpl43, Mrpl44, Mrpl45,
Mrpl46, Mrpl48, Mrpl49, Mrpl50, Mrpl51, Mrpl52, Mrpl53, Mrpl54, Mrpl55, Mrpl57, Mrpl58, Mrpl9, Mrps10, Mrps11, Mrps12, Mrps14, Mrps15, Mrps16, Mrps17, Mrps18a, Mrps18b, Mrps18c, Mrps2, Mrps21, Mrps22,
Mrps23, Mrps24, Mrps25, Mrps26, Mrps27, Mrps30, Mrps31, Mrps33, Mrps34, Mrps5, Mrps6, Mrps7, Mrps9, Mrrf, Mrs2, Mrtfa, Mrtfb, Mrto4, Ms4a1, Ms4a14, Ms4a4a, Ms4a4c, Ms4a6b, Ms4a6d, Ms4a7,
Msantd2, Msh3, Msh5, Msh6, Msi1, Msi2, Msl2, Msmo1, Msn, Msr1, Msrb1, Msrb2, Msto1, Mt-Cyb, Mt1, Mt2, Mta1, Mta2, Mta3, Mtap, Mtarc1, Mtarc2, Mtbp, Mtch1, Mtch2,
Mtco1, Mtcp1, Mtdh, Mterf2, Mterf3, Mterf4, Mtf1, Mtf2, Mtfmt, Mtfr1, Mtfr2, Mtg1, Mtg2, Mthfd1, Mthfd1l, Mthfd2, Mthfd2l, Mthfr, Mthfsd, Mtif2, Mtif3, Mtln, Mtm1, Mtmr1, Mtmr10,
Mtmr11, Mtmr12, Mtmr14, Mtmr2, Mtmr3, Mtmr4, Mtmr6, Mtmr9, Mtnap1, Mtnd1, Mtnd3, Mtnd4, Mtnd4l, Mtnd6, Mto1, Mtor, Mtpap, Mtpn, Mtr, Mtres1, Mtrex, Mtrf1l, Mtrr, Mttp, Mtx1,
Mtx2, Mtx3, Muc1, Mul1, Mus81, Mutyh, Mvb12a, Mvd, Mvk, Mx1, Mx2, Mxd1, Mxd3, Mxd4, Mxi1, Mybbp1a, Mybl2, Myc, Mycbp, Mycbp2, Mycl, Mycn, Myd88, Mydgf, Myef2,
Myg1, Myh9, Myl12a, Myl12b, Myl4, Myl6, Myl6b, Mylip, Myo10, Myo19, Myo1c, Myo1d, Myo1g, Myo5a, Myo7a, Myo9a, Myo9b, Mysm1, Myzap, Mzf1, Mzt1, Mzt2, N4bp1, N4bp2, N4bp2l2,
N4bp3, Naa12, Naa15, Naa16, Naa20, Naa25, Naa30, Naa35, Naa38, Naa40, Naa50, Naa60, Nab1, Nab2, Nabp1, Nabp2, Nacc1, Nadk, Nadk2, Nadsyn1, Nae1, Naf1, Nagk, Nagpa, Naif1,
Naip2, Naip5, Naip6, Nampt, Nanos1, Nanp, Nans, Nap1l1, Nap1l4, Napa, Napepld, Napg, Napsa, Narf, Nars1, Nars2, Nasp, Nat10, Nat2, Nat8f1, Nat8f3, Nat8f4, Nat8f5, Nat9, Natd1,
Naxd, Naxe, Nbeal1, Nbeal2, Nbr1, Ncapd2, Ncapg, Ncapg2, Ncaph, Ncaph2, Ncbp1, Ncbp2, Ncbp2as2, Ncbp3, Ncdn, Nceh1, Ncf1, Ncf2, Ncf4, Nck1, Nckap1l, Nckipsd, Ncln, Ncoa1, Ncoa2,
Ncoa4, Ncoa5, Ncoa7, Ncor2, Ncstn, Ndc1, Nde1, Ndel1, Ndfip1, Ndfip2, Ndor1, Ndrg1, Ndrg2, Ndrg3, Ndufa10, Ndufa11, Ndufa12, Ndufa13, Ndufa2, Ndufa3, Ndufa5, Ndufa6, Ndufa7, Ndufa9, Ndufab1,
Ndufaf1, Ndufaf3, Ndufaf4, Ndufaf6, Ndufaf7, Ndufaf8, Ndufb10, Ndufb11, Ndufb2, Ndufb3, Ndufb5, Ndufb6, Ndufb7, Ndufb8, Ndufb9, Ndufc1, Ndufc2, Ndufs1, Ndufs2, Ndufs3, Ndufs4, Ndufs5, Ndufs6, Ndufs7, Ndufs8,
Ndufv1, Ndufv2, Ndufv3, Necap1, Necap2, Nectin4, Nedd1, Nedd4, Nedd8, Nedd9, Neil1, Neil2, Nek1, Nek11, Nek2, Nek4, Nek6, Nek7, Nek8, Nek9, Nelfa, Nelfb, Nelfcd, Nelfe, Nemf,
Nemp1, Nemp2, Net1, Neu1, Neurl2, Neurl4, Nf1, Nf2, Nfat5, Nfatc2ip, Nfatc3, Nfe2l1, Nfe2l2, Nfia, Nfic, Nfil3, Nfix, Nfkb1, Nfkb2, Nfkbia, Nfkbid, Nfkbie, Nfkbil1, Nfkbiz, Nfrkb,
Nfs1, Nfu1, Nfx1, Nfxl1, Nfya, Nfyb, Nfyc, Ngdn, Ngly1, Ngrn, Nhej1, Nherf1, Nhlrc2, Nhlrc3, Nhp2, Nhsl1, Niban1, Niban2, Nif3l1, Nifk, Ninj1, Ninj2, Ninl, Nip7, Nipa2,
Nipal3, Nipbl, Nipsnap1, Nipsnap2, Nipsnap3b, Nisch, Nit1, Nkap, Nkapd1, Nkiras1, Nkiras2, Nkrf, Nktr, Nle1, Nlgn2, Nlk, Nln, Nlrc4, Nlrp3, Nlrx1, Nmbr, Nmd3, Nme1, Nme2, Nme3,
Nme7, Nme8, Nmi, Nmnat1, Nmrk1, Nmt1, Nmt2, Nnt, Noa1, Noazfp, Nob1, Noc2l, Noc3l, Noc4l, Noct, Nod1, Nod2, Nol10, Nol12, Nol6, Nol7, Nol8, Nol9, Nolc1, Nom1,
Nomo1, Nono, Nop10, Nop14, Nop16, Nop2, Nop53, Nop56, Nop58, Nop9, Nopchap1, Nos1ap, Nos2, Nosip, Notch1, Nox1, Noxo1, Npat, Npc2, Npcd, Npepl1, Npepps, Nphp1, Nphp4, Nploc4,
Npm1, Npm3, Nppc, Nprl2, Nprl3, Nptn, Nptx1, Nqo2, Nr1d1, Nr1h2, Nr1h3, Nr2c1, Nr2c2, Nr4a1, Nr4a2, Nr4a3, Nr6a1, Nras, Nrbp1, Nrdc, Nrde2, Nrf1, Nrg4, Nrip1, Nrm,
Nrn1, Nrros, Nrtn, Nsa2, Nsd2, Nsd3, Nsf, Nsfl1c, Nsg2, Nsl1, Nsmaf, Nsmce1, Nsmce2, Nsmce3, Nsmce4a, Nsrp1, Nsun2, Nsun3, Nsun4, Nsun5, Nsun6, Nt5c, Nt5c2, Nt5c3, Nt5dc1,
Nt5dc3, Nt5m, Ntan1, Ntaq1, Nthl1, Ntmt1, Nub1, Nubp1, Nubp2, Nubpl, Nucb1, Nucleolin, Nudcd1, Nudcd2, Nudt1, Nudt13, Nudt16, Nudt16l1, Nudt17, Nudt18, Nudt19, Nudt21, Nudt22, Nudt3, Nudt4,
Nudt5, Nudt6, Nudt7, Nudt9, Nuf2, Nufip1, Nufip2, Nuggc, Numb, Numbl, Nup107, Nup133, Nup153, Nup155, Nup188, Nup205, Nup210, Nup214, Nup35, Nup37, Nup42, Nup50, Nup54, Nup58, Nup85,
Nup88, Nup93, Nupr1, Nusap1, Nutf2, Nvl, Nxf1, Nxpe3, Nxt1, Nxt2, Oard1, Oas1a, Oas1b, Oas1c, Oas1g, Oas2, Oas3, Oasl1, Oasl2, Oat, Oaz1, Obi1, Ocel1, Ociad1, Odad1,
Odad3, Odad4, Odc1, Odf2, Odf2l, Odr4, Ofd1, Oga, Ogdh, Ogfod1, Ogfod2, Ogfod3, Ogfr, Ogg1, Ogt, Oip5, Ola1, Olfm1, Oma1, Opa1, Opa3, Optn, Or10aa1, Or10aa3, Or51r1,
Or52b3, Orai1, Orai2, Orai3, Orc1, Orc2, Orc3, Orc4, Orc5, Orc6, Ormdl1, Ormdl2, Ormdl3, Os9, Osbpl11, Osbpl1a, Osbpl2, Osbpl8, Osbpl9, Oser1, Osgep, Osgepl1, Osgin1, Osgin2, Osm,
Ost4, Ostc, Ostm1, Otub1, Otud1, Otud3, Otud4, Otud5, Otud6b, Otud7b, Otulin, Otulinl, Ovca2, Oxa1l, Oxct1, Oxld1, Oxnad1, Oxr1, Oxsm, Oxsr1, P2rx3, P2rx4, P2rx5, P2ry10, P2ry12,
P2ry13, P2ry14, P4ha1, P4hb, Pa2g4, Pabir1, Pabpc1, Pabpc1l, Pabpc4, Pabpn1, Pacc1, Pacrgl, Pacs2, Pacsin1, Pacsin2, Paf1, Pafah1b1, Pafah1b2, Pafah2, Pag1, Paics, Paip1, Paip2, Paip2b, Pak1ip1,
Pak2, Palb2, Palld, Pals1, Pals2, Pam, Pan2, Pan3, Pank2, Pank3, Pank4, Panx1, Paox, Papola, Papolg, Papss1, Paqr3, Pard3, Pard6b, Parg, Park7, Parl, Parn, Parp10, Parp11,
Parp12, Parp14, Parp2, Parp3, Parp4, Parp6, Parp9, Parpbp, Pars2, Pask, Pate2, Patj, Patl1, Patz1, Pax5, Paxbp1, Paxip1, Pbdc1, Pbk, Pbld1, Pbld2, Pbrm1, Pbx1, Pbx2, Pbx3,
Pcbp1, Pcbp2, Pcbp3, Pcbp4, Pcca, Pccb, Pcdh7, Pcdhgc3, Pced1a, Pcf11, Pcgf1, Pcgf2, Pcgf3, Pcgf5, Pcgf6, Pcid2, Pcif1, Pck2, Pclaf, Pcmt1, Pcmtd1, Pcmtd2, Pcna, Pcnp, Pcnt,
Pcnx3, Pcnx4, Pcx, Pcyt1a, Pcyt2, Pdap1, Pdcd1, Pdcd10, Pdcd11, Pdcd2, Pdcd2l, Pdcd4, Pdcd5, Pdcd6, Pdcd6ip, Pdcd7, Pdcl3, Pde12, Pde4a, Pde4b, Pde4d, Pde4dip, Pde6d, Pde7a, Pde8a,
Pdf, Pdgfb, Pdha1, Pdhb, Pdia3, Pdia4, Pdia6, Pdik1l, Pdk2, Pdk3, Pdlim1, Pdlim2, Pdlim5, Pdlim7, Pdp1, Pdp2, Pdpk1, Pdpr, Pdrg1, Pds5a, Pds5b, Pdss1, Pdss2, Pdxk, Pdxp,
Pdzd11, Peak1, Pebp1, Pecam1, Peds1, Pef1, Peli1, Pelo, Pelp1, Pemt, Pepd, Per1, Per2, Perp, Pes1, Pet100, Pet117, Pex1, Pex10, Pex11a, Pex12, Pex13, Pex14, Pex16, Pex26,
Pex3, Pex6, Pex7, Pfas, Pfdn1, Pfdn2, Pfdn4, Pfdn5, Pfdn6, Pfkfb1, Pfkfb2, Pfkfb3, Pfkfb4, Pfkl, Pfkp, Pfn1, Pfn4, Pgam1, Pgam5, Pgap2, Pgap3, Pgbd1, Pgd, Pgghg, Pggt1b,
Pgk1, Pgm1, Pgm2l1, Pgm3, Pgp, Pgrmc1, Pgrmc2, Pgs1, Phactr4, Phax, Phb1, Phb2, Phc2, Phc3, Pheta1, Pheta2, Phf1, Phf11, Phf11a, Phf11b, Phf12, Phf13, Phf14, Phf19, Phf20,
Phf20l1, Phf21a, Phf23, Phf3, Phf5a, Phf6, Phf7, Phf8, Phgdh, Phgr1, Phip, Phkb, Phkg2, Phlda1, Phlda3, Phldb1, Phlpp1, Phlpp2, Phospho1, Phospho2, Phpt1, Phrf1, Phtf1, Phtf2, Phyh,
Phykpl, Pi4k2a, Pi4k2b, Pi4ka, Pi4kb, Pias1, Pias2, Pias4, Picalm, Pick1, Pidd1, Pierce2, Piezo1, Piga, Pigb, Pigc, Pigf, Pigh, Pigk, Pigl, Pigm, Pign, Pigo, Pigp, Pigq,
Pigs, Pigt, Pigu, Pigv, Pigw, Pih1d1, Pih1d2, Pik3c3, Pik3ca, Pik3cb, Pik3cd, Pik3cg, Pik3ip1, Pik3r1, Pik3r2, Pik3r3, Pik3r4, Pik3r5, Pikfyve, Pim2, Pim3, Pin1, Pin4, Pink1, Pinx1,
Pip4k2a, Pip4k2b, Pip4k2c, Pip4p1, Pip5k1c, Pisd, Pithd1, Pitpna, Pitpnb, Pitpnc1, Pitpnm1, Pitpnm2, Pitrm1, Pja2, Pkig, Pkm, Pkmyt1, Pkn1, Pkn2, Pkn3, Pknox1, Pla1a, Pla2g12a, Pla2g4f, Pla2g6,
Plaa, Plac8, Plag1, Plagl1, Plagl2, Plbd2, Plcb2, Plcl2, Plcxd2, Pld3, Plec, Plek, Plek2, Plekha1, Plekha2, Plekha3, Plekha4, Plekhf2, Plekhg2, Plekhg5, Plekhh3, Plekhj1, Plekhm3, Plekho2, Plgrkt,
Plin3, Plk1, Plk2, Plk3, Plod1, Plod3, Plp2, Plpbp, Plpp1, Plpp5, Plrg1, Plscr1, Plscr2, Plscr3, Plxnc1, Pmaip1, Pmepa1, Pmf1, Pml, Pmm1, Pmm2, Pmpca, Pmpcb, Pms1, Pms2,
Pmvk, Pnisr, Pnkd, Pnkp, Pnn, Pno1, Pnp, Pnp2, Pnpla2, Pnpla3, Pnpla6, Pnpla8, Pnpo, Pnpt1, Pnrc1, Pnrc2, Poc1a, Poc1b, Poc5, Podnl1, Pofut1, Pofut2, Pogk, Poglut1, Poglut2,
Pogz, Pola1, Pola2, Polb, Pold1, Pold2, Pold3, Pold4, Poldip2, Poldip3, Pole, Pole2, Pole3, Pole4, Polg, Polg2, Polh, Poli, Polk, Poll, Polm, Poln, Polq, Polr1a, Polr1b,
Polr1c, Polr1d, Polr1e, Polr1f, Polr1g, Polr1h, Polr1has, Polr2a, Polr2b, Polr2c, Polr2d, Polr2e, Polr2g, Polr2h, Polr2i, Polr2j, Polr2k, Polr2l, Polr2m, Polr3a, Polr3b, Polr3c, Polr3d, Polr3e, Polr3f,
Polr3g, Polr3gl, Polr3h, Polr3k, Polrmt, Pom121, Pomgnt1, Pomk, Pomp, Pomt1, Pon2, Pop4, Pop5, Pop7, Popdc2, Por, Pot1a, Pot1b, Pou2af1, Pou2f1, Pou2f2, Pou6f1, Ppa1, Ppa2, Ppan,
Ppat, Ppcdc, Ppcs, Ppdpf, Ppef2, Ppfia1, Ppfibp1, Pphln1, Ppia, Ppib, Ppid, Ppie, Ppif, Ppig, Ppih, Ppil1, Ppil3, Ppil4, Ppm1a, Ppm1b, Ppm1f, Ppm1g, Ppm1h, Ppm1k, Ppm1l,
Ppm1m, Ppme1, Ppox, Ppp1ca, Ppp1cb, Ppp1cc, Ppp1r10, Ppp1r11, Ppp1r12a, Ppp1r12b, Ppp1r12c, Ppp1r13b, Ppp1r13l, Ppp1r14b, Ppp1r15a, Ppp1r15b, Ppp1r16a, Ppp1r16b, Ppp1r18, Ppp1r2, Ppp1r21, Ppp1r35, Ppp1r37, Ppp1r3c, Ppp1r7,
Ppp1r8, Ppp1r9b, Ppp2ca, Ppp2cb, Ppp2r1a, Ppp2r1b, Ppp2r2a, Ppp2r2d, Ppp2r3a, Ppp2r3c, Ppp2r3d, Ppp2r5a, Ppp2r5b, Ppp2r5c, Ppp2r5d, Ppp2r5e, Ppp3ca, Ppp3cc, Ppp3r1, Ppp4c, Ppp4r1, Ppp4r2, Ppp4r3a, Ppp4r3b, Ppp5c,
Ppp6c, Ppp6r1, Ppp6r3, Pprc1, Ppt1, Ppt2, Pptc7, Ppwd1, Pqbp1, Pradc1, Praf2, Prag1, Pramel12, Prc1, Prcc, Prcp, Prdm10, Prdm11, Prdm15, Prdm2, Prdm4, Prdm9, Prdx1, Prdx2, Prdx3,
Prdx4, Prdx5, Preb, Prelid1, Prelid2, Prelid3b, Prep, Prepl, Prex1, Prickle3, Prim1, Prim2, Primpol, Prkab1, Prkab2, Prkaca, Prkacb, Prkag1, Prkag2, Prkar1a, Prkar1b, Prkca, Prkcb, Prkcd, Prkce,
Prkch, Prkci, Prkcq, Prkcsh, Prkd2, Prkd3, Prkdc, Prkrip1, Prmt2, Prmt3, Prmt5, Prmt6, Prmt7, Prmt9, Prn, Prnd, Prnp, Proca1, Prodh, Prorp, Prorsd1, Pros1, Proser1, Proser3, Prpf18,
Prpf19, Prpf31, Prpf38a, Prpf38b, Prpf39, Prpf4, Prpf40a, Prpf4b, Prpf6, Prpf8, Prps1, Prps1l3, Prpsap1, Prpsap2, Prr12, Prr13, Prr14, Prr14l, Prr3, Prrc1, Prrc2a, Prrc2c, Prrg1, Prrg2, Prrg4,
Prss36, Prune1, Prune2, Prxl2a, Prxl2c, Psap, Psat1, Psd4, Psen1, Psen2, Psenen, Psip1, Pskh1, Psma1, Psma2, Psma4, Psma5, Psma6, Psma7, Psmb1, Psmb2, Psmb3, Psmb4, Psmb5, Psmb6,
Psmb7, Psmb8, Psmb9, Psmc1, Psmc2, Psmc3, Psmc3ip, Psmc4, Psmc5, Psmc6, Psmd1, Psmd11, Psmd12, Psmd13, Psmd14, Psmd2, Psmd3, Psmd4, Psmd5, Psmd6, Psmd7, Psmd8, Psmd9, Psme1, Psme2,
Psme3, Psme3ip1, Psme4, Psmf1, Psmg1, Psmg2, Psmg3, Psmg4, Pspc1, Psph, Pstk, Pstpip1, Ptbp1, Ptbp2, Ptbp3, Ptcd1, Ptcd2, Ptcd3, Ptch1, Ptdss1, Pten, Pter, Ptger1, Ptger4, Ptges2,
Ptges3, Ptges3l, Ptgfrn, Ptgr2, Ptgr3, Ptgs2, Ptk2, Ptma, Ptp4a1, Ptp4a2, Ptpa, Ptpn1, Ptpn11, Ptpn12, Ptpn2, Ptpn21, Ptpn22, Ptpn23, Ptpn3, Ptpn4, Ptpn5, Ptpn6, Ptpn7, Ptpn9, Ptpra,
Ptprc, Ptprcap, Ptpro, Ptprs, Ptrh2, Ptrhd1, Pts, Pttg1, Pttg1ip, Puf60, Pum1, Pum2, Pum3, Pura, Purb, Purg, Pus1, Pus10, Pus3, Pus7, Pvr, Pwp1, Pwp2, Pwwp2a, Pwwp3a,
Pxk, Pxmp2, Pxmp4, Pxn, Pxylp1, Pycard, Pycr2, Pycr3, Pygb, Pygl, Pygo2, Pym1, Pyroxd1, Qars1, Qdpr, Qki, Qng1, Qpctl, Qrich1, Qser1, Qsox1, Qtgal, Qtman, Qtrt1, Qtrt2,
R3hcc1, R3hcc1l, R3hdm1, R3hdm4, Rab10, Rab11a, Rab11b, Rab11fip1, Rab11fip2, Rab11fip3, Rab11fip4, Rab12, Rab13, Rab14, Rab18, Rab1a, Rab1b, Rab21, Rab23, Rab24, Rab27a, Rab28, Rab29, Rab2a, Rab2b,
Rab30, Rab33b, Rab35, Rab39a, Rab39b, Rab3gap1, Rab3gap2, Rab3ip, Rab40c, Rab43, Rab4b, Rab5a, Rab5b, Rab5c, Rab5if, Rab6a, Rab7, Rab8a, Rab8b, Rabep1, Rabep2, Rabepk, Rabgap1, Rabgap1l, Rabgef1
